Disease: restrictive cardiomyopathy
Species: Rattus norvegicus
Database: Rat Genome Database disease ontology annotations
Description: An intrinsic cardiomyopathy characterized by impaired ventricular filling, with normal or decreased diastolic volume of either or both ventricles typically resulting from increased stiffness of the myocardium.
Identifier: DOID:397
Synonyms: constrictive cardiomyopathy; primary restrictive cardiomyopathy; RCM; restrictive cardiomyopathies
Parent terms: is a intrinsic cardiomyopathy
Child terms with annotated genes: familial restrictive cardiomyopathy 6 (2); hypertrophic cardiomyopathy 26 (3); familial restrictive cardiomyopathy 1 (3); familial restrictive cardiomyopathy 3 (1); endomyocardial fibrosis (19)
Evidence codes: IEP expression pattern; ISO sequence orthology; ISS sequence or structural similarity

Genes annotated directly (22):
- Acta1 (actin, alpha 1, skeletal muscle): ISO from ClinVar PMID:10528865
- Ccn2 (cellular communication network factor 2): IEP PMID:19381071
- Des (desmin): ISO PMID:11298680
- Dmd (dystrophin): ISO from ClinVar PMID:25741868
- Dsp (desmoplakin): ISO from ClinVar PMID:25351510
- Flnc (filamin C): ISO from ClinVar PMID:25741868
- Map2k3 (mitogen activated protein kinase kinase 3): ISO PMID:11593045
- Map2k6 (mitogen-activated protein kinase kinase 6): ISO PMID:11593045
- Mapk14 (mitogen activated protein kinase 14): ISO PMID:11593045
- Myh6 (myosin heavy chain 6): ISO from ClinVar PMID:25741868
- Myh7 (myosin heavy chain 7): ISO from ClinVar PMID:11861413; ISO from ClinVar PMID:12707239
- Myl3 (myosin light chain 3): ISO from ClinVar PMID:24111713
- Myoz2 (myozenin 2): ISO from ClinVar PMID:24033266
- Mypn (myopalladin): ISO from ClinVar PMID:25741868; ISS from MouseDO
- Pdlim3 (PDZ and LIM domain 3): ISO from ClinVar PMID:25741868
- Prdm16 (PR/SET domain 16): ISO from ClinVar PMID:23768516
- Prkcd (protein kinase C, delta): IEP PMID:9458880
- Slc25a4 (solute carrier family 25 member 4): ISO from ClinVar PMID:25741868
- Tnni3 (troponin I3, cardiac type): ISO from CTD PMID:12531876; ISO from ClinVar PMID:12531876; ISO PMID:16288990; 1 more
- Tnnt2 (troponin T2, cardiac type): ISO PMID:16651346
- Ttn (titin): ISO from ClinVar PMID:25741868
- Wrn (WRN RecQ like helicase): ISO PMID:15916825

Further genes annotated to more specific terms (23):
- Vwf (von Willebrand factor)
- Mir125b2 (microRNA 125b-2)
- Adrb1 (adrenoceptor beta 1)
- Fndc5 (fibronectin type III domain containing 5)
- Taf1a (TATA-box binding protein associated factor, RNA polymerase I subunit A)
- Uts2 (urotensin 2)
- Cryab (crystallin, alpha B)
- Pnpla2 (patatin like domain 2, triacylglycerol lipase)
- Sirt4 (sirtuin 4)
- Uts2r (urotensin 2 receptor)
- Cxcl12 (C-X-C motif chemokine ligand 12)
- Ace2 (angiotensin converting enzyme 2)
- Ccl2 (C-C motif chemokine ligand 2)
- Klf15 (KLF transcription factor 15)
- Agt (angiotensinogen)
- Kcnh2 (potassium voltage-gated channel subfamily H member 2)
- Kif20a (kinesin family member 20A)
- Col3a1 (collagen type III alpha 1 chain)
- Sirt6 (sirtuin 6)
- Igf2r (insulin-like growth factor 2 receptor)
- Ace (angiotensin I converting enzyme)
- Tgfb1 (transforming growth factor, beta 1)
- Hbb-b1 (hemoglobin, beta adult major chain)
